negative regulation of endopeptidase activity (GO:0010951)
Caenorhabditis elegans, WormEnrichr library GO Biological Process AutoRIF Predicted zscore

Set type: genes predicted for the term from their co-expression with genes already linked to it

Genes (200):
rif-1.1, ulp-2, unc-71, rnr-1, spt-16, duo-1, nefr-1, vrk-1, elli-1, mcm-4, cey-2, chk-1, swsn-6, cyk-4, W04A8.6, smgl-2, gld-3, sin-3, dnsn-1, cye-1, lin-54, rha-1, efl-1, bmk-1, pup-2,
mcm-7, mre-11, him-17, fsn-1, W06B4.1, imb-2, tam-1, lotr-1, hcp-1, rae-1, egg-2, smc-4, R119.1, puf-3, nos-1, bltp-2, sgo-1, hrpf-2, msh-6, emb-5, capg-1, B0432.10, egg-1, zyg-12, unc-59,
scc-1, T07C4.3, rpb-3, F40F8.11, hpr-17, gon-4, ztf-20, mes-4, zwl-1, cdk-2, npp-7, cpg-1, mex-1, memi-3, Y95D11A.3, ifet-1, mel-28, rme-2, T24D1.2, act-2, D1044.6, skp-1, cdt-2, ani-1, bub-3,
wdr-5.3, swsn-7, slx-1, cbd-1, mcm-2, hcf-1, pola-1, hira-1, rcor-1, Y110A7A.9, smc-5, hat-1, mlh-1, him-10, hcp-6, hcp-2, mex-5, pold-1, tbc-2, zyg-9, set-24, rga-3, npp-10, spr-5, tbcd-1,
tba-2, F54E12.2, apc-1, C50F2.2, sep-1, citk-2, puf-11, chin-1, nmy-2, plk-1, spd-1, ect-2, kle-2, him-1, set-1, gla-3, clk-2, icp-1, C50E3.5, F33E11.3, abi-1, wee-1.3, isw-1, mip-2, gsox-1,
deps-1, nfi-1, orc-1, hcp-4, srgp-1, klp-19, puf-5, hrde-1, swsn-2.2, rmh-1, egg-3, drsh-1, lex-1, usp-48, gtf-2H3, orc-4, T07F8.4, Y77E11A.7, Y57A10A.31, F56D2.2, K11H3.4, rad-51, snpc-4, cdc-5L, tim-1,
apr-1, H04D03.2, R04D3.3, lin-35, dsh-2, sup-17, ced-9, secs-1, memi-1, pig-1, zen-4, sumv-1, oops-1, K12D12.5, Y48G1C.8, mcm-10, npp-6, npp-14, cyp-31A2, lig-1, set-21, smc-6, wago-1, aspm-1, smc-3,
nasp-2, hsr-9, glp-1, dog-1, spdl-1, spd-5, nemp-1, cdl-1, lem-4, athp-1, mut-7, scc-3, Y119C1A.1, dna-2, memi-2, T19B4.5, dscc-1, pole-1, C50B6.3, pqn-59, ccep-97, top-2, fcp-1, npp-3, panl-3
